# xvii

Organism: Homo sapiens
Source: Harmonizome dataset GeneRIF Biological Term Annotations
Set type: biological term
Association: gene-biological term associations from literature-supported statements describing functions of genes
Measurement: association by literature curation

Genes (8):
- RAC1 (Rac family small GTPase 1)
- MAPK14 (mitogen-activated protein kinase 14)
- COL17A1 (collagen type XVII alpha 1 chain)
- CSNK2A1 (casein kinase 2 alpha 1)
- LAMC2 (laminin subunit gamma 2)
- PLG (plasminogen)
- ITGA2B (integrin subunit alpha 2b)
- DST (dystonin)
